# YAP1-20516196-MESC-MOUSE

Organism: Mus musculus (genes given as human orthologs)
Source: Harmonizome dataset ChEA Transcription Factor Binding Site Profiles
Set type: transcription factor binding site profile
Association: gene-transcription factor binding site profile associations from low-throughput or high-throughput transcription factor functional studies
Measurement: association by data aggregation

Genes (2212):
A1BG A2M AACS AADAT AATF ABCA13 ABCB10 ABCB7 ABCC12 ABCC4 ABCC5 ABCC6 ABHD6 ABR ABTB3 ACACA ACACB ACAP2 ACCSL ACLY ACO1 ACOT1 ACOT11 ACOX3 ACP7
ACSL1 ACTA1 ACTB ACTBL2 ACTC1 ACTN4 ACTR2 ACTRT2 ACYP2 ADAD1 ADAM12 ADAM5 ADAMTS17 ADAMTS18 ADAMTS2 ADAMTS3 ADAMTS9 ADAMTSL1 ADAR ADARB2 ADCK5 ADCY1 ADCYAP1 ADD1 ADD2
ADD3 ADGRA2 ADGRB2 ADGRB3 ADGRD1 ADGRG1 ADGRG7 ADGRL2 ADGRL3 ADGRL4 ADGRV1 ADH1A ADORA2B ADRA1A ADRA2A ADRB1 ADRB2 ADTRP AFAP1 AFF3 AFG3L1P AFMID AGA AGAP1 AGFG2
AGL AGO2 AGRN AGTPBP1 AHCYL2 AHDC1 AJAP1 AK5 AKAP10 AKAP13 AKAP8L AKIP1 AKIRIN2 AKT1 ALCAM ALDH1A3 ALDH3A1 ALDOA ALKBH8 ALS2 AMMECR1 AMPD3 AMPH ANAPC7 ANGEL1
ANGPT2 ANK1 ANK2 ANKFN1 ANKLE1 ANKRD10 ANKRD11 ANKRD27 ANKRD33 ANKRD36 ANKRD53 ANKRD55 ANKRD6 ANKRD9 ANKS1B ANO2 ANO4 ANO5 ANP32E ANTXR2 ANXA1 ANXA11 ANXA2 ANXA4 ANXA5
AOAH AP1G1 AP3B1 AP3S2 APBA1 APBA2 APBB2 APC API5 APLP2 APOB APOOL APP APPBP2 APPL2 AQP1 ARAP3 ARF1 ARF5 ARFGEF3 ARGLU1 ARHGAP10 ARHGAP21 ARHGAP26 ARHGAP42
ARHGDIA ARHGEF10L ARHGEF26 ARHGEF28 ARHGEF7 ARID1B ARID2 ARID4A ARL10 ARL14EPL ARL15 ARL4A ARL4C ARL4D ARL8B ARNT ARNT2 ARPC1A ARRB1 ARRDC4 ARSG ARVCF ASAH1 ASAP2 ASIC1
ASIC2 ASNS ASPSCR1 ASRGL1 ATF7IP ATP10A ATP10B ATP11B ATP12A ATP1A1 ATP1B3 ATP23 ATP2A3 ATP2B2 ATP2C2 ATP5F1B ATP5MC3 ATP6AP2 ATP6V0E2 ATP6V1B2 ATP6V1E2 ATRNL1 ATXN1 ATXN10 ATXN7L3B
AUH AUP1 AUTS2 AXDND1 AXIN2 B3GALNT2 B3GAT2 B3GLCT B3GNT2 B3GNT7 B4GALNT3 B4GALT7 BACE2 BACH2 BAIAP2L1 BANF1 BARX2 BASP1 BATF BBS7 BCAR1 BCAR3 BCAS3 BCCIP BCDIN3D
BCL11A BCL11B BCLAF1 BCR BEND6 BET1 BHLHE40 BHLHE41 BICD1 BID BIRC5 BLNK BMP4 BMP7 BMPR1B BMPR2 BPNT2 BPTF BRCA2 BRD2 BRD3 BRD4 BRD7 BRINP1 BRIP1
BRK1 BRME1 BTBD9 BTG1 C12orf57 C16orf95 C17orf67 C1GALT1 C1orf21 C21orf91 C2CD5 C5orf15 C6orf118 C6orf62 C8orf48 C9orf72 CA2 CABCOCO1 CABIN1 CACHD1 CACNA1A CACNA1C CACNA1D CACNA1E CACNA2D1
CADM1 CADM2 CALCOCO1 CALM2 CALR CAMK1D CAMK1G CAMK2B CAMTA1 CAND2 CANX CAPN15 CAPN8 CAPNS1 CAPZB CARD11 CARHSP1 CARMIL2 CASC3 CASP8AP2 CASQ1 CASQ2 CAST CBFA2T3 CBLN1
CBLN4 CBR4 CBX7 CCDC171 CCDC178 CCDC185 CCDC39 CCDC54 CCDC68 CCDC77 CCN2 CCND1 CCND2 CCND3 CCNG2 CCNH CCP110 CCT6B CD109 CD164 CD180 CD24 CD244 CD300E CD36
CD68 CD9 CD93 CDC16 CDC34 CDC42 CDC42SE2 CDC73 CDH1 CDH10 CDH13 CDH18 CDH2 CDH20 CDH3 CDH5 CDH6 CDH7 CDH8 CDH9 CDIP1 CDK17 CDK5RAP2 CDK8 CDKAL1
CDKN2D CDON CDT1 CDYL CDYL2 CELF2 CENPE CEP112 CEP164 CERT1 CFAP20DC CFAP263 CFAP36 CFAP418 CFAP52 CFDP1 CFL1 CHAC2 CHCHD3 CHD2 CHD3 CHD7 CHD9 CHFR CHL1
CHMP2B CHORDC1 CHRDL1 CHRM3 CHRNA7 CHRNA9 CHST1 CHST11 CHST2 CITED2 CLCN4 CLDN3 CLEC14A CLEC16A CLEC4M CLGN CLINT1 CLN8 CLPTM1L CLTC CLUH CLVS1 CLXN CLYBL CMSS1
CMTR1 CNGB3 CNN3 CNOT1 CNOT3 CNTN6 CNTNAP2 CNTNAP3 CNTNAP4 CNTNAP5 COG2 COG6 COL14A1 COL18A1 COL19A1 COL23A1 COL25A1 COL4A1 COL4A2 COL4A3 COL4A5 COL4A6 COMMD1 COPS8 COX10
COX5A COX6C COX7C CPA3 CPA6 CPE CPEB3 CPLX2 CPNE2 CPNE7 CPPED1 CPQ CPSF6 CPT2 CPZ CR2 CRADD CRBN CREBBP CRHR1 CRIP1 CRISPLD2 CRTC1 CRYAA CSDE1
CSF2RA CSF3R CSGALNACT1 CSK CSMD1 CSMD3 CSNK1D CTBP2 CTCF CTNNA1 CTNNA2 CTNND2 CTSB CTSO CTTNBP2 CUEDC1 CUL1 CUL4A CUX1 CUX2 CXADR CYB5B CYB5D2 CYB5R3 CYC1
CYP17A1 CYP39A1 CYP3A5 CYRIA DAB1 DAB2 DACH1 DAPK1 DCAF8 DCDC2 DCLK1 DCLK2 DCN DCTN1 DDHD1 DDIT3 DDX10 DDX18 DDX39A DDX46 DDX5 DEFB1 DELE1 DENND5A DET1
DGKG DGKI DGKK DHCR24 DHX40 DIAPH3 DIP2C DIPK2A DIRAS2 DKK2 DLC1 DLD DLEU7 DLG1 DLGAP1 DLGAP2 DLX4 DMAC1 DMBX1 DMD DMRT1 DMXL1 DNAH2 DNAH8 DNAJA2
DNAJB1 DNAJC1 DNAJC11 DNAJC15 DNAJC19 DNAJC7 DOCK10 DOCK2 DOCK8 DORIP1 DPH5 DPP10 DPP6 DPPA4 DPY19L1 DPYD DPYS DPYSL3 DPYSL5 DRD2 DRD3 DSEL DSP DST DSTYK
DTNA DTNB DTNBP1 DTWD1 DTWD2 DUSP10 DUSP26 DUSP4 DUSP5 DYM DYNC1H1 DYNC1I1 DYNLL2 DYRK1A DYRK2 DYSF E2F7 EAPP EBF1 EBF3 ECPAS EDNRA EEA1 EEF1A1 EEF1E1
EEF2 EEF2K EEF2KMT EEFSEC EFCAB6 EFHB EFL1 EFR3A EGF EGFLAM EHD2 EHD4 EIF2B5 EIF3B EIF3C EIF4A2 EIF4ENIF1 EIF4G2 EIF4G3 EIF5 EIF5A ELAC2 ELAVL2 ELAVL4 ELL2
ELMOD2 ELOVL2 ELOVL4 ELOVL5 ELOVL6 ELOVL7 EMCN EMID1 EML1 EML4 EML5 EMP2 EMSY ENC1 ENDOV ENO1 ENOX1 ENPEP ENPP1 ENPP6 EPAS1 EPB41L4A EPB41L4B EPHA4 EPHA5
EPHA6 EPHA7 EPHB1 EPHB2 EPM2A EPS15 ERBB2 ERBB3 ERBIN EREG ERI3 ERRFI1 ESM1 ESRP2 ESRRB ETAA1 ETL4 ETV6 EVC2 EXOC1 EXOC2 EXOC3L4 EXOC4 EXOC7 FA2H
FABP5 FAM110B FAM120C FAM174A FAM181B FAM186B FAM221B FAM241A FAM53A FAM78B FANCC FANCL FAR2 FARP1 FASLG FAT1 FAT3 FAT4 FAXC FBLN5 FBP1 FBXL4 FBXL7 FBXO11 FBXO31
FBXO47 FBXO9 FBXW11 FBXW4 FBXW7 FCGR1A FCHSD2 FCRLA FERRY3 FGD4 FGD6 FGF10 FGF18 FGFR1 FGFR2 FGGY FGL1 FHIT FHL1 FLOT2 FLRT2 FLVCR2 FMN2 FN1 FNDC3A
FNDC7 FOXA1 FOXC1 FOXF1 FOXG1 FOXO1 FOXQ1 FREM2 FRG1 FRMD4B FRMD6 FRMPD4 FRS2 FSTL4 FTH1 FTL FTO FUNDC1 FUS FUT2 FUT8 FXN FXYD1 FXYD4 FZD2
G2E3 GAB1 GADD45A GADD45B GADD45G GADL1 GALNT5 GALNTL6 GAN GAP43 GAREM1 GARS1 GAS2L1 GAS7 GASK1B GATA2 GATA3 GATA4 GBP2 GBX2 GCFC2 GCGR GCK GCLC GCLM
GDF15 GDI2 GFRA2 GGT5 GHR GLI2 GLI3 GLIS3 GLO1 GLP2R GLRA1 GLRX3 GLS GLUL GMDS GMPR GNA11 GNA14 GNAI1 GNAL GNAS GNB1 GNB1L GNG12 GNG2
GNG7 GNL3L GNPDA2 GOLIM4 GOLPH3 GORAB GOSR2 GOT2 GPAT3 GPBP1 GPC5 GPC6 GPHN GPR157 GPR26 GPR37L1 GPR85 GPRC5D GPRIN3 GPX8 GRAMD2B GRAP2 GRB10 GRHL3 GRIA1
GRIA3 GRID1 GRID2 GRIK3 GRIN2A GRIN2B GRIP1 GRK1 GRM4 GRM5 GRM7 GRM8 GRPEL1 GRXCR1 GSDMC GSE1 GSG1L GSK3B GSPT1 GSR GTF2H1 GTF2I GTF3A GTF3C1 GTF3C6
GUCY1A2 GUCY2EP GUCY2GP GXYLT1 GYPA GYPC H1-1 H1-10 H1-2 H1-3 H1-5 H2AX H2BP2 H3-3B H3C6 H4C14 H4C16 H4C6 H6PD HACD3 HACE1 HAND1 HAO2 HAPLN1 HAPLN3
HAPSTR1 HAS2 HBS1L HDAC4 HDHD3 HDLBP HEBP1 HECTD1 HELZ HEMK2 HEPACAM2 HES1 HEXIM1 HEXIM2 HHAT HHIP HIC2 HIRA HIVEP1 HIVEP3 HLCS HMCES HMGA2 HMGB4 HMOX2
HNRNPA2B1 HNRNPD HNRNPDL HNRNPH1 HNRNPL HNRNPU HOOK3 HORMAD2 HOXB3 HOXC4 HPF1 HRH1 HS3ST1 HS3ST3B1 HS3ST5 HS6ST1 HSD17B10 HSD17B2 HSP90AB1 HSPA4 HSPA5 HTR1A HTR2C HYDIN IARS1
IBTK ID2 ID4 IDH2 IFNG IFNGR2 IFT57 IGF1R IGFBP3 IGFBP7 IGSF21 IGSF3 IL12B IL15 IL16 IL17B IL21 IL7 IL7R IMPACT INHBA INPP4B INPP5A INPP5B INPP5F
INSM2 INSR INTS10 INTU IPO11 IPO9 IQSEC1 IRF2 IRS1 IRX2 IRX3 IRX4 IRX5 IRX6 ISX ITFG1 ITGA11 ITPKB ITPRIP IZUMO1 IZUMO1R JADE1 JAK1 JAKMIP1 JARID2
JUP KANK1 KARS1 KAZN KBTBD8 KCMF1 KCNA10 KCNAB1 KCND2 KCND3 KCNG1 KCNH1 KCNH3 KCNH5 KCNH6 KCNIP1 KCNIP4 KCNJ12 KCNJ6 KCNK3 KCNK9 KCNMB2 KCNQ1 KCNQ3 KCNQ5
KCNS3 KCTD3 KDM2A KDM2B KDM3A KDM5B KDM7A KDM8 KHDC4 KIAA0232 KIAA0825 KIF14 KIF1C KIF2A KIF3A KIFC3 KIR3DL2 KIRREL1 KIRREL3 KIT KLC1 KLF12 KLF2 KLF4 KLF6
KLF9 KLHDC10 KLHL20 KLHL25 KLHL4 KLHL8 KMT2C KPNA3 KPNA4 KRAS KRT13 KRT15 KRT17 KRT5 KRT7 KRT8 KSR1 KSR2 L1TD1 LAMA1 LAMA2 LAMB2 LAPTM5 LARGE1 LARP7
LARS2 LASP1 LCP2 LDB2 LDLRAD4 LEF1 LEMD2 LEMD3 LEO1 LETMD1 LHFPL2 LHFPL3 LHFPL7 LHX5 LHX8 LIF LIMA1 LIMCH1 LIMK2 LIN9 LIPC LIPF LITAF LMNA LMNTD1
LMX1B LNX1 LOC101928761 LPCAT2 LPP LRBA LRIG1 LRIG2 LRIG3 LRP12 LRP8 LRRC32 LRRC4C LRRC58 LRRC59 LRRC8D LRRC9 LRRN3 LRRTM3 LSAMP LSM14A LSM4 LSM6 LTN1 LUC7L3
LUZP2 LY86 LYPD1 LYPLAL1 MAB21L1 MACF1 MACROH2A1 MAD1L1 MAF MAFK MAGED1 MAGI1 MAGI2 MAGI3 MALT1 MAMDC2 MAML2 MAML3 MAN1A1 MAN1C1 MAN2A1 MANEAL MAP1B MAP1S MAP2K6
MAP3K13 MAP3K7 MAP4K3 MAPK10 MAPT MARCKS MARCKSL1 MARCO MARK1 MARK2 MATN1 MATR3 MB MBNL2 MBP MBTPS1 MC2R MCC MCHR1 MCL1 MCM3AP MCM5 MCMDC2 MCPH1 MDGA2
MDM4 MECOM MED1 MED10 MED24 MED26 MED9 MEDAG MEF2A MEF2C MEF2D MEGF10 MEGF9 MEIS1 MELK METTL14 METTL24 MFAP3 MFHAS1 MFSD11 MFSD2B MGAT2 MGAT4C MGAT5 MGAT5B
MGMT MICALL2 MICU1 MICU2 MID1 MIS18A MITF MKI67 MKLN1 MKRN1 MLLT6 MMAA MMD2 MME MORC1 MORC2 MORC3 MPHOSPH6 MPV17L MRC2 MREG MRPL14 MRPS23 MRPS30 MRTFB
MSH2 MSI2 MSR1 MSRA MSX2 MTCL1 MTG1 MTHFD1L MTIF2 MTMR10 MTMR14 MTMR3 MTPAP MTSS1 MTTP MTUS1 MTUS2 MYB MYBPC1 MYBPC2 MYC MYCBP MYCN MYH10 MYH3
MYH9 MYL6B MYLK MYO10 MYO16 MYO18A MYO1D MYO1E MYO3A MYO5B MYO9B MYOCD MYOM3 MYRFL NAA11 NAA25 NAA30 NACC2 NALF1 NAMPT NANOS1 NANOS3 NARS2 NAT1 NAV2
NAV3 NAXD NBEAL1 NCALD NCOA1 NCOA2 NCOA4 NCOA7 NCOR1 NCOR2 NDC80 NDFIP2 NDN NDRG1 NDRG4 NDST1 NDST4 NDUFAB1 NDUFS4 NECTIN1 NECTIN3 NEDD1 NEGR1 NEIL3 NELL2
NETO1 NEURL1 NF1 NFAT5 NFE2L3 NFIA NFIB NFIL3 NFIX NFKB1 NIPA1 NIPBL NKAIN3 NKX2-8 NKX6-1 NLGN1 NLK NLRP4 NMD3 NME7 NMNAT2 NMT1 NOB1 NOCT NOD1
NOPCHAP1 NOS1 NOS1AP NOS2 NPAS3 NPEPPS NPHS1 NPTX2 NPVF NPY NPY1R NPY5R NR1D1 NR1H4 NR2F2 NR3C2 NR4A3 NR5A2 NRCAM NRDC NRG1 NRIP1 NRSN1 NRXN3 NSD2
NSMCE2 NTM NTN1 NTPCR NTRK2 NTRK3 NUBPL NUCB2 NUDCD1 NUDCD3 NUDT12 NUDT4 NUDT7 NUFIP2 NUMA1 NUMB NUP93 NWD1 NXPE4 NYAP1 NYAP2 OASL ODF1 OGDH OLFM1
ONECUT3 OPA1 OR56B4 OR9I1 ORMDL3 OSBP2 OSBPL10 OSBPL1A OSBPL9 OSTF1 OTUD4 OVOL2 OXR1 OXTR P2RY12 P4HA2 PABPC1 PABPC4L PABPN1 PAFAH1B1 PAIP2 PALLD PALM PALM2AKAP2 PAPSS2
PAQR3 PAQR8 PARD3 PARD3B PARD6G PARM1 PARN PARP14 PARVA PATZ1 PAX2 PAX7 PBK PCBP1 PCBP2 PCCB PCDH10 PCDH17 PCDH18 PCDH19 PCDH20 PCDH9 PCF11 PCGF2 PCLO
PCMT1 PCMTD1 PCNX2 PCSK9 PDE10A PDE1C PDE3A PDE4A PDE4B PDE4C PDE4D PDE7B PDIA5 PDIA6 PDK4 PDLIM7 PDSS2 PDZD2 PDZRN3 PEAK1 PELI1 PEMT PEPD PEX12 PEX2
PEX5L PFKFB4 PFKM PFKP PFN1 PGBD5 PGK2 PGLS PGM5 PGS1 PHACTR1 PHACTR2 PHC1 PHF12 PHF2 PHF21B PHF3 PHKB PHLPP2 PIAS1 PIEZO2 PIGK PIGQ PIK3IP1 PIK3R1
PIK3R2 PIM1 PISD PITPNA PITPNB PITPNC1 PITPNM2 PITPNM3 PITRM1 PITX1 PKD1L2 PKIA PKN2 PLA2G3 PLA2G4A PLAC8 PLAT PLCE1 PLCH1 PLCXD1 PLD1 PLEK2 PLEKHA5 PLEKHB1 PLK3
PLPP4 PLPP5 PLXDC2 PLXNA2 PLXNC1 PMFBP1 PMP22 PMS1 PNLDC1 PNOC POC5 PODXL POFUT2 POFUT3 POLB POLE4 POLR3K POU2F1 POU3F1 PPA2 PPARA PPARG PPARGC1A PPFIA2 PPFIBP1
PPIF PPM1H PPM1L PPP1CA PPP1R12A PPP1R15A PPP1R1B PPP1R3B PPP1R9A PPP1R9B PPP2CA PPP2R2B PPP2R5C PPP2R5E PPP3CA PPP4R3A PRDX1 PRDX2 PRICKLE1 PRIM2 PRIMA1 PRKACA PRKAR1A PRKCA PRKCB
PRKCE PRKCQ PRKD2 PRKG1 PRKN PRLR PROK2 PROS1 PROX1 PRSS12 PRSS54 PSD3 PSMA6 PSMB4 PSMD3 PSMD7 PSME4 PSTPIP1 PTBP2 PTCH1 PTCHD1 PTDSS1 PTEN PTGER3 PTGFRN
PTMA PTN PTPN11 PTPN13 PTPN14 PTPN2 PTPN3 PTPRD PTPRE PTPRM PTPRQ PTPRU PTTG1IP PTX3 PVR PXN PXYLP1 PYY QSOX1 R3HDM2 RAB10 RAB11A RAB11FIP4 RAB22A RAB38
RAB3B RABEP2 RACK1 RAD23B RAD50 RAD51B RAI1 RANBP17 RANBP9 RAP1B RAP1GAP2 RAP2B RAPGEF2 RASA3 RASGEF1C RASGRF1 RASGRF2 RASSF10 RAVER2 RBBP8 RBFOX1 RBFOX2 RBM19 RBM33 RBM34
RBMS3 RBMY1A1 RBPMS RBPMS2 RBSN RCAN1 RCC2 REEP1 RELN RELT RERE REST RETREG1 RFC1 RFK RFX3 RFX4 RFX7 RGL1 RGMA RGMB RGS18 RGS6 RGS9 RHBDL3
RHOB RHOC RIC8B RIMS1 RIPOR1 RNF10 RNF13 RNF185 RNF207 RNF216 RNF220 RNF32 RNF43 RNF44 RNH1 ROBO1 ROBO2 ROPN1 ROR1 RPAP3 RPH3A RPL13A RPL34 RPL37 RPL38
RPL6 RPL8 RPN1 RPS3 RPS5 RPS6KA1 RPS6KB1 RPS7 RPS9 RPTOR RREB1 RSF1 RSPO3 RSRC1 RTL1 RUFY4 RUNX1 RUNX3 RXFP1 RYBP RYR1 S100A6 S100G S1PR3 SALL1
SALL3 SAMD4A SAMSN1 SASH1 SAT1 SBSPON SC5D SCARB1 SCEL SCG3 SCHIP1 SCMH1 SCN4A SCNN1B SCPEP1 SCRG1 SCRN1 SCYL1 SDAD1 SDCCAG8 SDK1 SDK2 SEC14L1 SEC16B SEC22A
SEC24B SEC24C SEC61A1 SEC61G SELP SEMA3A SEMA3G SEMA4A SEMA4B SEMA5A SEMA5B SEMA6A SERBP1 SERP1 SERTAD2 SESN3 SETBP1 SETD7 SEZ6 SEZ6L SF3B5 SFI1 SFRP2 SFSWAP SFXN5
SGCB SGCD SGCZ SGIP1 SGK1 SH2D1A SH3GL3 SH3KBP1 SH3PXD2A SHCBP1 SHE SHH SHISA3 SHISA6 SHMT1 SHOX2 SHROOM3 SHTN1 SI SIAH3 SIK1 SIL1 SIPA1L2 SIX2 SIX6
SKAP2 SKI SKIC8 SKIL SKOR2 SKP1 SLC10A2 SLC10A7 SLC12A2 SLC12A8 SLC13A1 SLC14A2 SLC15A2 SLC15A4 SLC16A11 SLC16A12 SLC16A14 SLC16A2 SLC18A1 SLC1A3 SLC1A4 SLC1A5 SLC22A23 SLC22A25 SLC25A26
SLC25A36 SLC26A7 SLC26A9 SLC28A3 SLC2A1 SLC2A3 SLC30A3 SLC30A5 SLC30A7 SLC35B3 SLC35F1 SLC35F3 SLC35F4 SLC35F6 SLC35G2 SLC36A4 SLC38A2 SLC38A4 SLC39A10 SLC39A11 SLC3A2 SLC40A1 SLC44A4 SLC45A4 SLC46A3
SLC4A1 SLC4A3 SLC5A1 SLC60A1 SLC66A3 SLC6A5 SLC6A6 SLC7A1 SLC7A11 SLC7A2 SLC7A8 SLC8A1 SLC9A9 SLCO1A2 SLF2 SLIT1 SLIT2 SLIT3 SLITRK1 SLITRK2 SLN SMAD3 SMAD6 SMARCA2 SMARCA5
SMARCAD1 SMC2 SMG6 SMPD3 SMPX SMTN SMYD2 SMYD3 SMYD4 SNAPC1 SNCA SND1 SNF8 SNRNP70 SNRPB SNRPE SNRPN SNTB2 SNX16 SNX18 SNX19 SNX29 SNX31 SOCS6 SOD1
SORCS1 SORCS3 SOWAHA SOX1 SOX4 SOX5 SOX9 SP1 SP110 SP2 SP4 SPACA7 SPAG17 SPAG6 SPARCL1 SPATA16 SPATA2L SPATA6 SPATS2L SPCS3 SPDL1 SPECC1L SPEF2 SPG7 SPIN1
SPIRE1 SPNS3 SPON1 SPP1 SPRED2 SPRY2 SPSB1 SPSB4 SPTBN1 SPTLC1 SPTSSA SREBF1 SREK1 SRGAP2 SRP9 SRPK2 SRRM2 SRSF2 SRSF5 SSBP2 SSBP3 SSTR1 ST14 ST3GAL1 ST3GAL3
ST6GALNAC2 ST6GALNAC3 ST8SIA1 ST8SIA4 STARD10 STARD13 STARD4 STAT3 STEAP3 STIM2 STK40 STMN2 STOX2 STRADB STXBP4 STXBP5 STXBP6 SUCLG1 SUCLG2 SULF1 SUMF1 SUPT3H SUPT5H SV2B SVIL
SYK SYN3 SYNDIG1 SYNE2 SYNGR2 SYP SYPL2 SYT16 TAB2 TAC4 TACC1 TACC2 TACR3 TACSTD2 TAF1 TAF12 TAF3 TAF7 TAGAP TANC2 TANGO6 TAOK1 TAPT1 TARM1 TAS2R1
TBC1D2B TBC1D9B TBCA TBCCD1 TBCE TBL1X TBL1XR1 TBPL1 TBX18 TBX3 TCERG1L TCF20 TCF3 TCF7L2 TDG TDRD3 TEAD4 TECR TENM2 TENM4 TENT5B TET2 TEX14 TEX15 TEX2
TEX35 TEX47 TGFB2 TGFBR3 THRA THSD4 THSD7B THUMPD3 TIAM2 TIFA TIGD2 TJP1 TJP2 TK2 TLCD4 TLE3 TLE4 TLK1 TLL1 TM2D1 TM4SF1 TM4SF4 TMC3 TMEFF2 TMEM106B
TMEM108 TMEM114 TMEM117 TMEM132D TMEM135 TMEM161B TMEM171 TMEM174 TMEM178A TMEM178B TMEM18 TMEM200A TMEM232 TMEM245 TMEM33 TMEM45A TMEM50A TMEM72 TMPO TMPRSS2 TMSB10 TMSB4X TMX1 TMX3 TNC
TNFAIP3 TNFRSF13B TNFRSF8 TNFSF8 TNNI3K TNRC6A TNRC6C TNS3 TOB1 TOLLIP TOMM20 TOX TOX3 TP63 TPD52 TPD52L1 TPK1 TPM1 TRAF3 TRAF5 TRAFD1 TRAM1 TRAPPC6B TRAPPC9 TRIB1
TRIM24 TRIM29 TRIM33 TRIM37 TRIM44 TRIM52 TRIM61 TRIML1 TRIR TRMT9B TRPA1 TRPC7 TRPM1 TRPM4 TRPM8 TRPS1 TSACC TSHZ1 TSHZ3 TSLIG3A TSNAX TSPAN11 TSPAN5 TSSK4 TTC12
TTC13 TTC14 TTC21B TTC29 TTC9 TTLL10 TTLL5 TTYH2 TUBB TUBB3 TUBB4B TUBB6 TUSC1 TUSC3 TUT7 TWIST2 TXK TXNDC11 TXNL1 TYRP1 U2AF2 UBALD2 UBASH3A UBASH3B UBB
UBE2U UBE2Z UBE4B UBQLN1 UBR2 UBTD2 UBXN2B UCP2 UGCG UGGT2 UGP2 UGT1A10 UGT2A2 UHRF2 UMPS UNC13B UNC5C UNC93A URI1 USO1 USP22 USP29 USP38 USP42 USP44
USP47 USP9Y UST UTP6 UTRN UVRAG UVSSA VAMP2 VANGL1 VANGL2 VCL VCPKMT VEGFC VGLL4 VIPAS39 VIPR2 VPS35L VPS53 VPS8 VRK1 VRK2 VSTM2B VSTM4 VTI1A VWA5B1
WASF3 WBP2 WDR1 WDR70 WDR76 WDR93 WIF1 WIZ WNK2 WNT11 WNT3 WNT4 WNT7B WSCD1 WSCD2 WWC2 WWOX XBP1 XKR5 XKR6 XKRX XPA XPNPEP1 XPO1 XXYLT1
XYLT1 YBX1 YBX3 YIPF5 YWHAE YWHAG ZBED3 ZBTB20 ZBTB7A ZBTB7C ZC3H15 ZC3H7A ZCCHC14 ZDHHC22 ZDHHC7 ZFAND5 ZFAND6 ZFHX3 ZFHX4 ZFP36L1 ZFPM1 ZFYVE28 ZFYVE9 ZHX2 ZKSCAN2
ZMAT4 ZMIZ1 ZMYND11 ZNF169 ZNF175 ZNF207 ZNF217 ZNF274 ZNF281 ZNF326 ZNF354A ZNF366 ZNF423 ZNF462 ZNF503 ZNF507 ZNF516 ZNF519 ZNF536 ZNF567 ZNF583 ZNF613 ZNF616 ZNF644 ZNF703
ZNF704 ZNF777 ZNF800 ZNF827 ZNHIT1 ZNRF1 ZPLD1 ZRANB2 ZSCAN2 ZSWIM9 ZZEF1 ZZZ3

Study: PMID:20516196
